15149732-table1
Homo sapiens, Harmonizome dataset GeneSigDB Published Gene Signatures

Study: PMID:15149732
Link: http://genesigdb.org/genesigdb/signaturedetail.jsp?signatureId=15149732-table1
Set type: PubMedID
Association: gene-PubMedID associations by PubMedID of publication reporting gene signature
Measurement: association by data aggregation

Genes (9):
BEX1 BEX3 CRABP2 MAL MEST MUC1 NKX2-1 PCP4 TBX3
